GO term: tRNA N(6)-L-threonylcarbamoyladenine synthase activity
Species: Xenopus laevis
Database: Gene Ontology annotations
Description: Catalysis of the reaction: L-threonylcarbamoyladenylate + adenine(37) in tRNA = AMP + N(6)-L-threonylcarbamoyladenine(37) in tRNA.
Identifier: GO:0061711
Synonyms: N(6)-L-threonylcarbamoyladenine synthase activity; t6A synthase activity
Parent terms: is a acyltransferase activity, transferring groups other than amino-acyl groups; is a catalytic activity, acting on a tRNA
Aspect: molecular function
Evidence codes: IEA electronic annotation

Genes annotated directly (2):
- osgep.L (O-sialoglycoprotein endopeptidase L homeolog): enables, IEA
- osgepl1.L (O-sialoglycoprotein endopeptidase-like 1 L homeolog): enables, IEA
